Transcription factor: ZNF747 (zinc finger protein 747)
Species: Homo sapiens
Database: ChEA3 tissue library, breast
Content: genes co-expressed with the factor in samples of this tissue

Co-expressed genes (300):
TBX6, LRTOMT, CERS5, DNAJB7, SEC14L4, GPX6, NSRP1, CTC-479C5.12, RPP14, FRRS1L, RP11-696L21.2, MRLN, SPRYD4, SNX22, ZNF414, FAM227A, IBA57, RP11-310N16.1, SPMIP8, TERB1, C19orf25, BCL2L15, TMEM266, TMEM80, AL354828.2,
GUSBP5, OTUD6A, CYP3A43, CYB561A3, MANSC1, DBP, ZNF273, SPATA33, CATSPER2P1, TIPE1, CLCN2, USP47, RUNDC1, ASB18, PDZD9, IKZF4, ZNF540, CFAP68, KCNK10, FEM1A, MPI, LRRC2, IMPG2, SHCBP1L, RP11-339B9.1,
GS1-393G12.13, TRNAU1AP, ZDHHC24, ZNF385C, LY6G5B, AC004129.9, WBP2NL, MORN1, IL2RA, RP11-266I3.1, ZKSCAN5, TRAPPC5, LRRC57, GEMIN6, CYP4F25P, LRRC49, CROCCP3, MRPS31P5, PPP1R36, CCR6, PROX2, GNPTG, CTD-2521M24.4, RP11-369K16.1, ZNF716,
PSPN, UBE2Q2P1, RPL29P25, ISY1, BCAS4, ANKRD45, TMEM150B, CLN3, FUZ, AC111200.2, FAM131A, WNT9B, ADGRD2, CH17-60O17.11, IGHVII-44-2D, FAAP24, ZC3H10, DDX50P1, SRL, RP11-820K3.3, TLCD3B, ZKSCAN7, HSPE1P10, FLT3LG, ABCC6,
IL40, OR51E2, ABCB9, ZIM3, SCAND2P, AC156455.2, TPTE2P2, PLA2G7, ZNF430, TRMT10B, LURAP1, DOC2A, ZNF554, TMPRSS7, NKAP, ERN2, HLA-W, XPNPEP3, APOBEC3D, YAF2, RP11-1348G14.1, RASGRP3, SLC25A34, PACRG, NOL12,
LINC00933, FAM221B, COQ6, PLK3, RSPH3, FAM161B, SLC51A, BLOC1S4, IAPP, IFT38, ZNF843, RSU1P2, DLEC1, AC074019.2, UQCRHL, FAM229B, RP11-15G8.1, OGG1, FN3K, AC005086.2, ARL11, IMMP1L, TRIM52, WDR73, C1orf141,
RP11-34P1.1, SHC1P2, PCCA, MTCO3P21, CSTL1, ZNF583, TSPYL3, YPEL1, RP11-444E17.6, WHAMM, NCR1, ZNF726, SAXO5, ATP6AP1L, NMUR1, KLHL35, TMEM116, PRR14, TLCD2, CYP20A1, SNX15, ATP1A4, AP4S1, KLKP1, C2orf92,
ZNF844, ORAI2, PTGES3L, OAZ3, AC010886.2, DIRAS2, IHO1, ZNF396, GABRB2, JMJD8, OR13I1P, ANKRD54, C3orf62, HYKK, TRMT9B, HAP1, C2orf81, LRP2BP, PABPC3, DUSP28, RP1-37E16.12, UBE2D4, SLC7A14, RP11-45H22.1, HEMK1,
MOCS3, TEX11, KLHDC9, AC110926.4, CCNB3P1, PABPC1P4, SAG, TMEM134, ABHD1, FAAP20, ABC7-42404400C24.1, RP1-34L19.1, CASP16P, ZNF620, DNAJC5B, AC025335.1, RPLP0P2, C5AR2, UNC13C, RFTN1P1, GRK7, MTFMT, RFTN2, BNIP3P28, DRC5,
PAAF1, SMIM35, RP11-473P24.2, CCDC160, PKD2L2, TM2D1, HIF3A, RPAIN, RP1-153P14.3, DRC9, PLCXD1, NLRP12, MYCBPAP, CABP4, PIGP, SLC26A8, RP11-586D19.1, GGCX, LINC02210, TSPAN31, AC016712.1, RP11-2I17.1, SIRT5, KCTD19, PCBD2,
OR7D2, NME6, CRYZL1, BCL2L14, CLRN1, REC8, SGF29, GTF2IRD2, SNUPN, DYNC2LI1, CCDC127, MTCO1P25, C19orf81, KCNJ14, ZFYVE19, DAND5, CTC-281F24.3, BRICD5, SLC16A10, STMND1, CD33, CTD-2542C24.2, SPACA9, SLC2A5, UNGP1,
TMPRSS11B, TMPRSS12, TNFRSF9, ACSL6, HMBOX1, PABPC1P7, RP11-111M22.2, MORN3, RPL12P34, RAD51D, IDO2, RPL3P3, SPACA6, SLC24A2, ANKUB1, LAIR1, CTD-2651B20.5, ZNF566, ELMOD1, ZNF891, RP11-124D2.7, TCEANC, CTD-3088G3.8, NTPCR, CPT2
